Ephrin receptor B forward pathway
Homo sapiens, Enrichr library BioPlanet 2019

Set type: genes taking part in a curated pathway
Resource: https://tripod.nih.gov/bioplanet/

Genes (60):
- BLK (BLK proto-oncogene, Src family tyrosine kinase)
- CDC42 (cell division cycle 42)
- CRK (CRK proto-oncogene, adaptor protein)
- CXCR4 (C-X-C motif chemokine receptor 4)
- DNM1 (dynamin 1)
- EFNA5 (ephrin A5)
- EFNB1 (ephrin B1)
- EFNB2 (ephrin B2)
- EFNB3 (ephrin B3)
- EPHB1 (EPH receptor B1)
- EPHB2 (EPH receptor B2)
- EPHB3 (EPH receptor B3)
- EPHB4 (EPH receptor B4)
- FGA (fibrinogen alpha chain)
- FGB (fibrinogen beta chain)
- FGG (fibrinogen gamma chain)
- FGR (FGR proto-oncogene, Src family tyrosine kinase)
- FYN (FYN proto-oncogene, Src family tyrosine kinase)
- GRB2 (growth factor receptor bound protein 2)
- GRB7 (growth factor receptor bound protein 7)
- GRIA1 (glutamate ionotropic receptor AMPA type subunit 1)
- HCK (HCK proto-oncogene, Src family tyrosine kinase)
- HRAS (HRas proto-oncogene, GTPase)
- ITGA2B (integrin subunit alpha 2b)
- ITGB3 (integrin subunit beta 3)
- ITSN1 (intersectin 1)
- KALRN (kalirin RhoGEF kinase)
- KRAS (KRas proto-oncogene, GTPase)
- LCK (LCK proto-oncogene, Src family tyrosine kinase)
- LYN (LYN proto-oncogene, Src family tyrosine kinase)
- MAP2K1 (mitogen-activated protein kinase kinase 1)
- MAP2K4 (mitogen-activated protein kinase kinase 4)
- MAP3K7 (mitogen-activated protein kinase kinase kinase 7)
- MAP4K4 (mitogen-activated protein kinase kinase kinase kinase 4)
- MAPK1 (mitogen-activated protein kinase 1)
- MAPK3 (mitogen-activated protein kinase 3)
- MAPK8 (mitogen-activated protein kinase 8)
- NCK1 (NCK adaptor protein 1)
- NCK2 (NCK adaptor protein 2)
- NRAS (NRAS proto-oncogene, GTPase)
- PAK1 (p21 (RAC1) activated kinase 1)
- PIK3CA (phosphatidylinositol-4,5-bisphosphate 3-kinase catalytic subunit alpha)
- PIK3R1 (phosphoinositide-3-kinase regulatory subunit 1)
- PTK2 (protein tyrosine kinase 2)
- PTPN13 (protein tyrosine phosphatase non-receptor type 13)
- PXN (paxillin)
- RAC1 (Rac family small GTPase 1)
- RAP1A (RAP1A, member of RAS oncogene family)
- RAP1B (RAP1B, member of RAS oncogene family)
- RASA1 (RAS p21 protein activator 1)
- RGS3 (regulator of G protein signaling 3)
- ROCK1 (Rho associated coiled-coil containing protein kinase 1)
- RRAS (RAS related)
- SHC1 (SHC adaptor protein 1)
- SRC (SRC proto-oncogene, non-receptor tyrosine kinase)
- SYNJ1 (synaptojanin 1)
- TF (transferrin)
- TIAM1 (TIAM Rac1 associated GEF 1)
- WASL (WASP like actin nucleation promoting factor)
- YES1 (YES proto-oncogene 1, Src family tyrosine kinase)
